proteasomal protein catabolic process
Homo sapiens, miEAA, miRPathDB GO Biological process mature

microRNAs (26):
- hsa-miR-100-5p
- hsa-miR-155-5p
- hsa-miR-15a-5p
- hsa-miR-16-5p
- hsa-miR-17-5p
- hsa-miR-200c-3p
- hsa-miR-203a-3p
- hsa-miR-21-5p
- hsa-miR-223-3p
- hsa-miR-26a-5p
- hsa-miR-27a-3p
- hsa-miR-27b-3p
- hsa-miR-30c-5p
- hsa-miR-331-3p
- hsa-miR-34a-5p
- hsa-miR-3616-3p
- hsa-miR-3617-5p
- hsa-miR-424-5p
- hsa-miR-451a
- hsa-miR-484
- hsa-miR-505-5p
- hsa-miR-615-3p
- hsa-miR-6789-5p
- hsa-miR-92a-3p
- hsa-miR-93-5p
- hsa-miR-99a-5p
